GATA5 (GATA binding protein 5)
Homo sapiens, RegNetwork

Targets (3):
- SLC5A1 (solute carrier family 5 member 1)
- HNF1A (HNF1 homeobox A)
- EP300 (EP300 lysine acetyltransferase)
